Organism: Rattus norvegicus
Source: Gene Ontology annotations
Aspect: molecular function
Evidence codes: IBA biological aspect of ancestor; IEA electronic annotation; ISO sequence orthology

Genes annotated directly (1):
- Nat9 (N-acetyltransferase 9): enables, IEA; IBA; ISO

GO term: tubulin N-terminal-methionine acetyltransferase activity
Catalysis of the reaction: acetyl-CoA + N-terminal L-methionyl-[tubulin] = CoA + H+ + N-terminal N(alpha)-acetyl-L-methionyl-[tubulin]. The N-terminus of both alpha- and beta-tubulin are acetylated.
Identifier: GO:0120519
Synonyms: tubulin N-terminal N-acetyltransferase activity
Parent terms: is a protein-N-terminal amino-acid acetyltransferase activity
